Gene list: Human gammaherpesvirus 8 ORF65 (gene: ORF65)
Species: Homo sapiens
Database: Enrichr library Virus-Host PPI P-HIPSTer 2020
Set type: human proteins that interact, or are predicted to interact, with a virus or viral protein
Resource: http://phipster.org/

Genes (21):
UBC, BAG3, EP300, FN1, MSN, SFN, APP, STAT1, YWHAH, YWHAE, YWHAB, TUBB, SDHD, STAT3, GRB2, YWHAZ, YWHAQ, ACTA1, YWHAG, ATM, SRC
